Relations of Homo sapiens NIPSNAP3A in curated interaction databases, through Pathway Commons

NIPSNAP3A interacts with ABHD11 (BioGRID) [PMID 33961781]; ACAD10 (BioGRID) [PMID 33961781]; ACAD9 (IntAct/BioGRID) [PMID 28514442]; ACSF2 (BioGRID) [PMID 33961781]; ACSF3 (BioGRID) [PMID 33961781]; ATP5F1D (IntAct/BioGRID) [PMID 28514442]; BCKDHA (BioGRID) [PMID 33961781]; BCKDK (BioGRID) [PMID 33961781]; BIRC3 (BioGRID) [PMID 30948266]; CBR4 (BioGRID) [PMID 33961781]; CCDC90B (IntAct/BioGRID) [PMID 21900206]; CEP70 (IntAct/BioGRID) [PMID 25416956]; CLPP (BioGRID) [PMID 33961781]; CLUH (BioGRID) [PMID 33961781]; COQ8B (BioGRID) [PMID 33961781]; CPS1 (BioGRID) [PMID 33961781]; CRAT (BioGRID) [PMID 33961781]; CYP24A1 (BioGRID) [PMID 33961781]; D2HGDH (BioGRID) [PMID 33961781]; DARS2 (BioGRID) [PMID 33961781]; DCANP1 (BioGRID) [PMID 33961781]; DGLUCY (BioGRID) [PMID 33961781]; EARS2 (BioGRID) [PMID 33961781]; ECHDC3 (BioGRID) [PMID 33961781]; ELP1 (IntAct/BioGRID/HPRD) [PMID 16169070].
NIPSNAP3A interacts with EPHX2 (IntAct/HPRD) [PMID 16169070]; FAM219A (IntAct/BioGRID) [PMID 21900206]; FDXR (BioGRID) [PMID 31536960]; FECH (BioGRID) [PMID 33961781]; FGL1 (IntAct/BioGRID) [PMID 26186194, 28514442, 33961781]; GAPDHS (BioGRID) [PMID 33961781]; GATC (IntAct/BioGRID) [PMID 28514442]; GLS (BioGRID) [PMID 33961781]; GOLM1 (IntAct/HPRD) [PMID 16169070]; GSTK1 (BioGRID) [PMID 33961781]; HAP1 (IntAct/BioGRID/HPRD) [PMID 16169070]; HDHD5 (BioGRID) [PMID 33961781]; HSDL2 (IntAct/BioGRID) [PMID 28514442, 31536960]; HSPD1 (IntAct/BioGRID) [PMID 28514442, 33961781]; IMMT (IntAct/BioGRID/HPRD) [PMID 16169070]; IVD (BioGRID) [PMID 33961781]; KCMF1 (IntAct/BioGRID) [PMID 25582440, 26186194, 28514442, 33961781]; KIFAP3 (IntAct/BioGRID) [PMID 21900206]; KRAS (BioGRID) [PMID 35831314]; L2HGDH (BioGRID) [PMID 33961781]; LACTB (BioGRID) [PMID 33961781]; LARS2 (BioGRID) [PMID 33961781]; LMCD1 (BioGRID) [PMID 35831314]; LONP1 (BioGRID) [PMID 33961781]; MAB21L4 (IntAct/BioGRID) [PMID 28514442].
NIPSNAP3A interacts with MAPT (IntAct) [PMID 35063084]; MCCC1 (BioGRID) [PMID 33961781]; MCCC2 (BioGRID) [PMID 33961781]; MRPL12 (IntAct/BioGRID) [PMID 28514442]; MTG2 (BioGRID) [PMID 33961781]; MTIF2 (BioGRID) [PMID 33961781]; MTO1 (BioGRID) [PMID 33961781]; NARS2 (BioGRID) [PMID 33961781]; NIPSNAP3B (BioGRID) [PMID 33961781]; NIT1 (IntAct/BioGRID) [PMID 28514442]; NR2F6 (BioGRID) [PMID 33961781]; NSUN4 (BioGRID) [PMID 33961781]; NUDT19 (BioGRID) [PMID 33961781]; OAT (BioGRID) [PMID 35831314]; OTC (IntAct/BioGRID) [PMID 28514442]; PCCA (BioGRID) [PMID 33961781]; PCCB (BioGRID) [PMID 33961781]; POLG (BioGRID) [PMID 33961781]; PPA2 (IntAct/BioGRID) [PMID 26186194, 28514442]; PPOX (BioGRID) [PMID 33961781]; PREPL (BioGRID) [PMID 33961781]; PRORP (BioGRID) [PMID 33961781]; RSAD1 (BioGRID) [PMID 33961781]; SARDH (BioGRID) [PMID 33961781]; SARS2 (BioGRID) [PMID 33961781].
NIPSNAP3A interacts with SDHB (IntAct/BioGRID) [PMID 28514442]; SETDB1 (IntAct/BioGRID/HPRD) [PMID 16169070]; SIRT3 (BioGRID) [PMID 33961781]; SLC25A32 (BioGRID) [PMID 26186194]; SNTB2 (BioGRID) [PMID 33961781]; SPATA20 (BioGRID) [PMID 33961781]; SRA1 (BioGRID) [PMID 35831314]; SUCLG1 (BioGRID) [PMID 31536960]; TARS2 (BioGRID) [PMID 33961781]; TAS2R41 (BioGRID) [PMID 26186194]; TMEM192 (BioGRID) [PMID 33545068]; TMLHE (BioGRID) [PMID 33961781]; TP63 (IntAct/BioGRID) [PMID 21988832]; TRIM67 (BioGRID) [PMID 36215168]; UBE2A (BioGRID) [PMID 25582440]; UBE2B (BioGRID) [PMID 25582440]; UPK1A (BioGRID) [PMID 33961781]; UQCRFS1 (BioGRID) [PMID 31536960].